Dendritic cell, Fetal thymus
Homo sapiens, CellMarker 2.0

Cell Ontology: CL:0000451
Papers: Single-Cell RNA Sequencing Resolves Spatiotemporal Development of Pre-thymic Lymphoid Progenitors and Thymus Organogenesis in Human Embryos. Immunity 2019 (PMID 31604687)
Tissue: Fetal thymus
Condition: normal

Marker genes (2):
- CLEC9A (C-type lectin domain containing 9A): experiment (PMID 31604687)
- BATF3 (basic leucine zipper ATF-like transcription factor 3): experiment (PMID 31604687)
